Organism: Mus musculus
Source: Gene Ontology annotations
Aspect: biological process
Evidence codes: ISS sequence or structural similarity

Shown not to apply (1):
- Slc25a19 (solute carrier family 25 (mitochondrial thiamine pyrophosphate carrier), member 19): involved in, ISS

GO term: deoxynucleotide transport
The directed movement of a deoxynucleotide, a deoxyribonucleoside in ester linkage to phosphate, commonly at the 5' position of deoxyribose, into, out of or within a cell.
Identifier: GO:0030302
Parent terms: is a nucleotide transport; is a carbohydrate derivative transport
